# early endosome lumen

Organism: Mus musculus
Source: Gene Ontology annotations
Aspect: cellular component
Evidence codes: ISO sequence orthology; ISS sequence or structural similarity; TAS traceable author statement

The volume enclosed by the membrane of an early endosome.

Genes annotated directly (2):
- Ctss (cathepsin S): located in, TAS
- Pdlim4 (PDZ and LIM domain 4): located in, ISS; ISO

Identifier: GO:0031905
Parent terms: is a endosome lumen; part of early endosome
